impaired motor coordination
Homo sapiens, DisGeNET, all sources

UMLS: C0814161
Class: Sign or Symptom

Score below 0.1, mostly text-mined (21):
- CCND1 (cyclin D1)
- BTG1 (BTG anti-proliferation factor 1)
- C4BPA (complement component 4 binding protein alpha)
- COMT (catechol-O-methyltransferase)
- FGFR1 (fibroblast growth factor receptor 1)
- FGFR2 (fibroblast growth factor receptor 2)
- GNG7 (G protein subunit gamma 7)
- PRNP (prion protein (Kanno blood group))
- PTMA (prothymosin alpha)
- PTMAP4 (prothymosin alpha pseudogene 4)
- SCT (secretin)
- ST3GAL2 (ST3 beta-galactoside alpha-2,3-sialyltransferase 2)
- SLC6A3 (solute carrier family 6 member 3)
- PRDX2 (peroxiredoxin 2)
- DGKE (diacylglycerol kinase epsilon)
- ABCB6 (ATP binding cassette subfamily B member 6 (LAN blood group))
- ATP13A2 (ATPase cation transporting 13A2)
- ANO2 (anoctamin 2)
- CARD14 (caspase recruitment domain family member 14)
- DCD (dermcidin)
- HCN1 (hyperpolarization activated cyclic nucleotide gated potassium channel 1)
